Relations of Homo sapiens ESPN in curated interaction databases, through Pathway Commons

ESPN interacts with BAIAP2 (BioGRID/HPRD) [PMID 12598619, 33961781]; BAIAP2L1 (BioGRID) [PMID 33961781]; CTSC (BioGRID) [PMID 33961781]; DDX24 (BioGRID) [PMID 35864588]; DNAI1 (BioGRID) [PMID 33961781]; EEF1AKMT3 (BioGRID) [PMID 33961781]; FAAP100 (BioGRID) [PMID 33961781]; FAM98A (BioGRID) [PMID 33961781]; HNRNPL (BioGRID) [PMID 28611215]; PNKD (BioGRID) [PMID 33961781]; PRMT2 (BioGRID) [PMID 33961781]; RAB37 (BioGRID) [PMID 33961781]; RIGI (BioGRID) [PMID 32513696]; SNRNP40 (BioGRID) [PMID 37689310]; UBXN6 (BioGRID) [PMID 33961781]; ZRANB1 (BioGRID) [PMID 35944360].